GO term: beta1-adrenergic receptor activity
Species: Xenopus tropicalis
Database: Gene Ontology annotations
Description: Combining with epinephrine or norepinephrine to initiate a change in cell activity via activation of a G protein, with pharmacological characteristics of beta1-adrenergic receptors.
Identifier: GO:0004940
Synonyms: beta1 adrenoceptor
Parent terms: is a beta-adrenergic receptor activity
Aspect: molecular function
Evidence codes: IBA biological aspect of ancestor; IEA electronic annotation

Genes annotated directly (2):
- adrb1 (adrenoceptor beta 1): enables, IEA
- LOC116412276: enables, IBA
